VPS54 (Homo sapiens): relations recorded in curated interaction databases

VPS54 interacts with AIFM1 (DIP) [PMID 25799061]; ATG16L1 (BioGRID) [PMID 37689310]; ATG9A (BioGRID) [PMID 34369648]; CASP6 (IntAct) [PMID 32814053]; CCK (IntAct) [PMID 32814053]; COG6 (BioGRID) [PMID 33961781]; DSCAM (IntAct) [PMID 35914814]; DSCR9 (IntAct) [PMID 35914814]; DYRK1A (IntAct) [PMID 35914814]; EFNA4 (BioGRID) [PMID 33961781]; EIPR1 (IntAct/BioGRID) [PMID 26186194, 27440922, 28514442, 33961781]; ELOVL5 (BioGRID) [PMID 34079125]; FGFR3 (IntAct) [PMID 32814053]; GINS2 (BioGRID) [PMID 33961781]; GJA1 (BioGRID) [PMID 34079125]; GOLGA1 (BioGRID) [PMID 34079125]; GRIN2C (IntAct) [PMID 32814053]; GSN (IntAct) [PMID 32814053]; H2BC18 (IntAct/BioGRID) [PMID 30021884]; HIP1 (IntAct) [PMID 32814053]; HNRNPL (BioGRID) [PMID 28611215]; HRAS (IntAct) [PMID 30194290]; IKBIP (IntAct/BioGRID) [PMID 30021884]; KIFC3 (DIP) [PMID 25799061]; LAMP2 (IntAct/BioGRID) [PMID 32814053, 34079125].
VPS54 interacts with LAMTOR1 (BioGRID) [PMID 34079125]; LMNB1 (DIP) [PMID 25799061]; NRAS (IntAct/BioGRID) [PMID 30194290]; POLR2C (BioGRID) [PMID 34079125]; PPP1CA (IntAct/BioGRID) [PMID 19389623]; RAB4A (BioGRID) [PMID 34079125]; RAN (IntAct) [PMID 32814053]; RIGI (BioGRID) [PMID 32513696]; SNAP29 (DIP) [PMID 25799061]; STX6 (BioGRID) [PMID 20685960, 34079125]; SYN1 (IntAct/BioGRID) [PMID 26496610]; TFRC (DIP) [PMID 25799061]; TGOLN2 (IntAct/BioGRID) [PMID 29568061]; TXNDC2 (BioGRID) [PMID 33961781]; UBQLN1 (IntAct) [PMID 32814053]; VPS50 (IntAct/DIP/BioGRID) [PMID 25799061, 26186194, 28514442, 33961781]; VPS51 (IntAct/DIP/BioGRID) [PMID 20685960, 25799061, 27440922]; VPS52 (IntAct/DIP/BioGRID) [PMID 20685960, 25799061, 27440922]; VPS53 (IntAct/DIP/BioGRID) [PMID 20685960, 25799061, 27440922, 28514442, 33961781]; ZFPL1 (BioGRID) [PMID 34079125]; ZUP1 (BioGRID) [PMID 29576527].
VPS54 is in a complex with VPS51 (IntAct/CORUM) [PMID 14681455, 20685960, 25799061]; VPS52 (IntAct/CORUM) [PMID 14681455, 20685960, 25799061]; VPS53 (IntAct/CORUM) [PMID 14681455, 20685960, 25799061].